ZNF554 (Homo sapiens): relations recorded in curated interaction databases

ZNF554 interacts with COPS5 (IntAct/BioGRID) [PMID 21145461]; ELAVL1 (BioGRID) [PMID 19322201]; MVD (BioGRID) [PMID 35271311]; POLR1C (IntAct/BioGRID) [PMID 32296183]; SAV1 (BioGRID) [PMID 33961781]; STK3 (BioGRID) [PMID 33961781]; STK4 (BioGRID) [PMID 33961781]; TRIM28 (BioGRID) [PMID 33961781]; TRIM37 (BioGRID) [PMID 33961781]; TSEN15 (IntAct/BioGRID) [PMID 32296183]; ZNF808 (BioGRID) [PMID 33961781].